Organism: Mus musculus
Source: miEAA, GO Annotations indirect mature

microRNAs (8):
mmu-miR-500-3p, mmu-miR-19b-3p, mmu-miR-26a-5p, mmu-miR-15a-5p, mmu-miR-301b-3p, mmu-miR-324-3p, mmu-miR-501-3p, mmu-miR-9-5p

microRNA set: chondroitin sulfate metabolic process (GO:0030204)
